# visceral heterotaxy 6

Organism: Homo sapiens
Source: Alliance of Genome Resources disease annotations
Evidence codes: IAGP association of genotype and phenotype

A visceral heterotaxy that is has material basis in homozygous mutation in the CCDC11 gene (CFAP53) on chromosome 18q21.

Associated genes (1):
- CFAP53 (cilia and flagella associated protein 53): implicated, IAGP

Identifier: DOID:0051020
Synonyms: HTX6; Visceral Heterotaxy 6, Autosomal
Parent terms: is a autosomal recessive disease; is a Visceroatrial Heterotaxy, Autosomal Recessive
